Organism: Homo sapiens
Source: miEAA, miRPathDB GO Biological process mature

microRNAs (5):
- hsa-miR-3678-5p
- hsa-miR-33a-5p
- hsa-miR-155-5p
- hsa-miR-126-3p
- hsa-miR-130a-3p

microRNA set: lipid oxidation
